Gene set: membrane protein proteolysis (GO:0033619)
Species: Caenorhabditis elegans
Database: WormEnrichr library GO Biological Process GeneRIF Predicted zscore
Set type: genes predicted for the term from their co-expression with genes already linked to it

Genes (200):
aakg-1, acy-3, afd-1, agef-1, ajm-1, apa-2, atgp-1, attf-3, B0198.3, B0353.1, C06B8.7, C08G9.2, C09F9.2, C14B9.2, C34F6.10, cbp-1, cdh-1, cdh-3, cdh-4, cdh-5, cdh-9, chc-1, che-3, chts-1, clec-78,
col-76, col-99, copa-1, copb-2, crb-1, daf-2, daf-8, dapk-1, ddr-1, ddr-2, dep-1, dex-1, dip-2, dlg-1, dnbp-1, dys-1, eat-17, egl-19, emb-9, enpl-1, epg-3, epg-5, ephx-1, epi-1, eps-8,
etr-1, F07C6.4, F10G7.10, F10G8.8, F21C10.7, F39C12.1, F46H5.4, fasn-1, fbn-1, fdgt-1, fhod-1, fln-2, fmi-1, frm-5.1, gap-3, gbf-1, gck-4, gei-8, gldi-9, gly-7, gogo-1, gon-1, gon-2, grdn-1, grh-1,
H05C05.1, H11E01.3, hbl-1, hecd-1, hlb-1, hpo-11, hum-4, hum-6, igcm-1, jac-1, K09F5.6, ketn-1, lam-1, lam-2, larp-1, let-268, let-526, let-711, let-765, let-805, lin-17, lin-59, lrk-1, lrp-1, lrp-2,
magi-1, mca-3, mig-38, mig-6, mrck-1, ncam-1, nhr-119, nid-1, nlr-1, noah-1, noah-2, nra-4, osg-1, pad-1, par-1, pezo-1, phkb-1, pifk-1A, pld-1, plx-1, plx-2, pod-2, pqn-87, ptp-1, ptp-3,
ptr-19, R09E10.5, R148.3, rbc-1, rbc-2, rga-9, rhgf-3, rig-1, rpi-2, rpm-1, rsf-1, sax-3, sax-7, scyl-1, sec-16A.1, sec-16A.2, sec-24.1, sel-2, set-16, set-19, sfa-1, shn-1, slo-1, sma-1, sma-9,
spc-1, src-1, ssl-1, sup-37, syd-2, syg-1, syg-2, T04B8.5, T28C6.7, tbc-17, ten-1, tftc-1, tln-1, toe-4, tol-1, tsg-101, ttc-7, tub-2, unc-116, unc-16, unc-33, unc-34, unc-40, unc-44, unc-52,
unc-53, unc-68, unc-70, unc-73, unc-83, uso-1, vab-1, vab-10, vab-19, vgln-1, vps-50, W01C8.5, W05B2.2, wdfy-3, wdr-62, xrn-1, Y39A1A.22, Y39G10AR.11, Y50D7A.8, Y64G10A.7, Y71G12B.13, Y75B8A.13, Y75B8A.6, zfh-2, zoo-1
